Carotid Artery Diseases
Homo sapiens, Enrichr library DisGeNET

Set type: genes associated with a disease
Resource: https://www.disgenet.org

Genes (56):
- ACE (angiotensin I converting enzyme)
- AGER (advanced glycosylation end-product specific receptor)
- AGT (angiotensinogen)
- ALOX5 (arachidonate 5-lipoxygenase)
- APOB (apolipoprotein B)
- APOE (apolipoprotein E)
- CCL18 (C-C motif chemokine ligand 18)
- CCL2 (C-C motif chemokine ligand 2)
- CD163 (CD163 molecule)
- CRP (C-reactive protein)
- CYP27A1 (cytochrome P450 family 27 subfamily A member 1)
- F5 (coagulation factor V)
- FASLG (Fas ligand)
- FGB (fibrinogen beta chain)
- GNB3 (G protein subunit beta 3)
- GSTP1 (glutathione S-transferase pi 1)
- GSTT1 (glutathione S-transferase theta 1)
- HGF (hepatocyte growth factor)
- HMOX1 (heme oxygenase 1)
- HSPD1 (heat shock protein family D (Hsp60) member 1)
- ICAM1 (intercellular adhesion molecule 1)
- IGF1 (insulin like growth factor 1)
- IL10 (interleukin 10)
- IL10RA (interleukin 10 receptor subunit alpha)
- IL1RN (interleukin 1 receptor antagonist)
- IL6 (interleukin 6)
- INS (insulin)
- LIPC (lipase C, hepatic type)
- LPA (lipoprotein(a))
- LRP1 (LDL receptor related protein 1)
- LTB4R (leukotriene B4 receptor)
- MMP3 (matrix metallopeptidase 3)
- MMP9 (matrix metallopeptidase 9)
- MMRN1 (multimerin 1)
- MPO (myeloperoxidase)
- MRAS (muscle RAS oncogene homolog)
- MTHFR (methylenetetrahydrofolate reductase)
- NFKB1 (nuclear factor kappa B subunit 1)
- NFKBIA (NFKB inhibitor alpha)
- NOS3 (nitric oxide synthase 3)
- PLAU (plasminogen activator, urokinase)
- PLG (plasminogen)
- PLTP (phospholipid transfer protein)
- PODXL (podocalyxin like)
- PON1 (paraoxonase 1)
- PPARG (peroxisome proliferator activated receptor gamma)
- PTGES (prostaglandin E synthase)
- PTGS2 (prostaglandin-endoperoxide synthase 2)
- SELE (selectin E)
- SLC39A2 (solute carrier family 39 member 2)
- SREBF2 (sterol regulatory element binding transcription factor 2)
- TNF (tumor necrosis factor)
- TNFRSF4 (TNF receptor superfamily member 4)
- TNFSF4 (TNF superfamily member 4)
- TP53 (tumor protein p53)
- VLDLR (very low density lipoprotein receptor)
